syndromic microphthalmia 16
Mus musculus, Alliance of Genome Resources disease annotations

An isolated microphthalmia that is characterized by bilateral severe microphthalmia or anophthalmia with variable presence of midline defects, including cleft lip and palate, absence of frontal and/or sphenoidal sinuses, and absent pituitary gland and that has material basis in compound heterozygous mutation in the RAX gene on chromosome 18q21.

Identifier: DOID:0060842
Synonyms: isolated microphthalmia 3; MCOP3; RAX-related condition
Parent terms: is a autosomal recessive disease; is a syndromic microphthalmia; is a isolated microphthalmia
Evidence codes: IEA electronic annotation

Associated genes (1):
- Rax (retina and anterior neural fold homeobox): implicated via orthology, IEA based on RAX (Hsa)
